neuromast hair cell development
Rattus norvegicus, Gene Ontology annotations

The process whose specific outcome is the progression of a neuromast hair cell over time, from its formation to the mature structure. A neuromast hair cell is a hair cell that acts as a sensory receptor of the neuromast; it is morphologically polarized as a result of the relative position of the single kinocilium and the clusters of stereocilia on its apical surface. Cell development does not include the steps involved in committing a cell to a specific fate.

Identifier: GO:0035675
Parent terms: is a neuron development; part of neuromast hair cell differentiation
Child terms with annotated genes: posterior lateral line neuromast hair cell development (1)
Aspect: biological process
Evidence codes: ISS sequence or structural similarity

Genes annotated directly (1):
- Slc44a4 (solute carrier family 44, member 4): involved in, ISS

Further genes annotated to more specific terms (1):
Tmem132e
